GO term: lipopeptide binding
Species: Homo sapiens
Database: Gene Ontology annotations
Description: Binding to a lipopeptide, any of a group of organic compounds comprising two or more amino acids linked by peptide bonds and containing a nonprotein group consisting of a lipid or lipids.
Identifier: GO:0071723
Parent terms: is a lipid binding
Child terms with annotated genes: triacyl lipopeptide binding (1); diacyl lipopeptide binding (1)
Aspect: molecular function
Evidence codes: IBA biological aspect of ancestor; IDA direct assay; IEA electronic annotation; ISS sequence or structural similarity

Genes annotated directly (4):
- TLR6 (toll like receptor 6): enables, IBA; IEA; ISS PMID:11431423
- CD1C (CD1c molecule): enables, IDA PMID:21167756; IBA
- TLR1 (toll like receptor 1): enables, IBA; IEA
- LBP (lipopolysaccharide binding protein): enables, IDA (has input S-[2,3-bis(palmitoyloxy)propyl]-Cys-Ser-Lys-Lys-Lys-Lys; has input N-palmitoyl-S-[2,3-bis(palmitoyloxy)propyl]-Cys-Ser-Lys-Lys-Lys-Lys) PMID:15294986

Genes annotated directly: enables, IBA (5):
CD1A, CD1B, CD1D, CD1E, TLR10

Further genes annotated to more specific terms (1):
- TLR2 (toll like receptor 2)
